Gene list: elsewhere
Species: Homo sapiens
Database: Harmonizome dataset GeneRIF Biological Term Annotations
Set type: biological term
Association: gene-biological term associations from literature-supported statements describing functions of genes
Measurement: association by literature curation

Genes (24):
FOXE3, CYP11A1, OGG1, SOD1, CALCA, TFAM, FADD, MGMT, CFTR, CPOX, MPV17, CASP8, RB1, CDKN2A, LRRK2, MGP, XRCC1, CDH5, TBX1, SSB, ADAM23, DRD3, TEN1, ADAMTS13
